Hematopoietic cell, Skin
Homo sapiens, CellMarker 2.0

Cell Ontology: CL:0000988
Papers: Human cutaneous neurofibroma matrisome revealed by single-cell RNA sequencing. Acta neuropathologica communications 2021 (PMID 33413690) | Single-cell transcriptome analysis reveals the dynamics of human immune cells during early fetal skin development. Cell reports 2021 (PMID 34380039)
Tissue: Skin
Condition: normal

Marker genes (4):
- CST7 (cystatin F): experiment (PMID 33413690)
- CCL5 (C-C motif chemokine ligand 5): experiment (PMID 33413690)
- CD69 (CD69 molecule): experiment (PMID 33413690)
- PTPRC (protein tyrosine phosphatase receptor type C): experiment (PMID 33413690, 34380039)
